Organism: Mus musculus
Source: miEAA, miRPathDB GO Biological process mature

microRNAs (6):
mmu-miR-125b-2-3p, mmu-miR-148a-3p, mmu-miR-148b-3p, mmu-miR-152-3p, mmu-miR-1960, mmu-miR-201-5p

microRNA set: heart valve development
